Organism: Mus musculus (genes given as human orthologs)
Source: Harmonizome dataset MPO Gene-Phenotype Associations
Set type: phenotype
Association: gene-phenotype associations from phenotyping studies of knockout mice
Measurement: association by various assays depending on phenotype

Genes (162):
A2M, ABCB4, ABHD12, ABHD5, ACADL, ACADVL, ACE, ACOT13, ADCY1, ADCY5, ADCY8, ADIPOR1, AGTR1, AHR, AIFM1, AKR1A1, ALDH2, ANGPTL3, ANGPTL4, APOE, ASL, ASS1, ATOX1, ATP1A3, ATP7A,
B4GALT1, BCL3, CACNA1A, CACNA1S, CACNA2D2, CAT, CBL, CCS, CD38, CD8B, CDC25A, CRIM1, CSPG4, CTSC, CYLD, CYP11B1, CYP4F12, DDAH1, DGKD, DHCR7, DLL1, DRD3, DSEL, ENPP1, ETHE1,
EXOC6, FAS, FGF10, FKTN, FSHR, GAD1, GALC, GAPDH, GBA1, GBA2, GCK, GCKR, GDE1, GLRX2, GNAS, GNPTAB, GNPTG, GPC3, GPD1, GPI, GPX1, GPX3, GZMB, H6PD, HCK,
HSD11B1, IFNAR1, IL4, IL9, JAK1, JAK2, KLF15, KMO, LARGE1, LDHA, LIPE, LMF1, LOX, LPIN1, LRP2, M6PR, MAP3K12, MAP4K5, MAPK8, MAPK9, MDH1, ME1, MGAM, MIR144, MIR451A,
MOCS1, MTHFS, MYH6, NAT2, NCF1, NDUFS4, NEU1, NF1, NOS2, NPPA, NQO1, NQO2, NR3C1, NR3C2, OMP, OTC, PANK1, PDE10A, PDE8A, PEX7, PISD, PKLR, PNP, PNPLA2, POLDIP2,
POMGNT1, PON1, PON2, PPME1, PPP1R3A, PPP1R3C, PRKCA, PROP1, PSAP, PTGER1, PTGER2, RET, RGN, SERPINB9, SERPINE1, SLC12A1, SLC13A1, SLC16A2, SLC18A2, SLC25A19, SLC5A2, SURF1, THBD, THRA, TIMP2,
TMBIM1, TNFRSF21, TPI1, TPO, UPP1, UROS, UTS2, VAMP8, VAV2, VAV3, VDR, YWHAQ

Gene list: abnormal enzyme/coenzyme activity
An altered ability of any enzyme or their cofactors to act as catalysts. This term includes changes due to altered levels of an enzyme. (Human Phenotype Ontology, HP_0012379)
Link: http://www.informatics.jax.org/searches/Phat.cgi?id=MP:0005584
